# CAAACCU

Organism: Mus musculus
Source: miEAA, miRBase Seed family mature

microRNAs (1):
mmu-miR-6997-3p
